Compounds and their targets, Probes & Drugs
Organism: Homo sapiens

alpha-D-glucose 6-phosphate: PYGM (inhibitor); GLMS (inhibitor); AKR1B1 (inhibitor)
N-beta-D-glucopyranosylacetamide: PYGM (inhibitor; biochemical pActivity 4.5)
N-Benzoyl-N'-Beta-D-Glucopyranosyl Urea: PYGM (inhibitor; biochemical pActivity 5.34)
WAY-343996: PYK (biochemical pActivity 4.5); HPGD (biochemical pActivity 4.4); RORC (biochemical pActivity 4.45)
PD226730: PYK (biochemical pActivity 4.5); RORC (biochemical pActivity 5.4)
WAY-633993: PYK (biochemical pActivity 4.55); PKM (biochemical pActivity 4.85)
WL-134987: PYK (biochemical pActivity 4.55); RORC (biochemical pActivity 5.2)
PD233221: PYK (biochemical pActivity 4.7); FBA (biochemical pActivity 4.7); RORC (biochemical pActivity 5.0)
PD231586: PYK (biochemical pActivity 4.85); MAPT (biochemical pActivity 4.6); DYRK1A (biochemical pActivity 5.92)
PD230464: PYK (biochemical pActivity 4.85); PKM (biochemical pActivity 4.8)
CL-403398: PYK (biochemical pActivity 5.37)
PD229840: PYK (biochemical pActivity 5.45)
NCGC00188636: PYK (inhibitor; covalent)
PD182577: PYRF (biochemical pActivity 4.94); UMPS (biochemical pActivity 4.78)
PD182830: PYRF (biochemical pActivity 6.08)
PD139969: PYRF (biochemical pActivity 6.44); UMPS (covalent; biochemical pActivity 4.74)
PD139970: PYRF (biochemical pActivity 6.44); UMPS (inhibitor; covalent)
PD140123: PYRF (covalent; biochemical pActivity 5.28)
PD193896: PYRF (inhibitor; covalent; biochemical pActivity 4.54); UMPS (inhibitor; covalent)
PD194543: PYRF (inhibitor; covalent; biochemical pActivity 6.71); UMPS (inhibitor; covalent); PF3D7_1023200 (inhibitor; covalent)
VAROGLUTAMSTAT: QPCT (binding agent, inhibitor; biochemical pActivity 7.68); QPCTL (inhibitor; biochemical pActivity 6.01)
CAPTAMINE: QPCT (biochemical pActivity 4.54)
PD242087: QPCT (biochemical pActivity 4.78)
VUF 5394: QPCT (biochemical pActivity 4.88)
(R)-PQ-912: QPCT (biochemical pActivity 5.14; cellular pActivity 7.54)
PD246875: QPCT (biochemical pActivity 5.29)
CL-283954: QPCT (biochemical pActivity 5.35)
PD216793: QPCT (biochemical pActivity 5.43)
WAY-342693: QPCT (biochemical pActivity 5.75)
Glutaminyl Cyclase Inhibitor 1: QPCT (biochemical pActivity 6.3)
PQ-912: QPCT (biochemical pActivity 6.76)
sulfolipid 2 [PMID: 27827845]: QPCT (inhibitor)
PBD-150: QPCT (inhibitor; biochemical pActivity 7.22); QPCTL (biochemical pActivity 6.29)
QP5038: QPCT (inhibitor; biochemical pActivity 8.4); QPCTL (inhibitor; biochemical pActivity 8.48)
Histamine glutarimide: QPCTL (biochemical pActivity 4.29)
N-ACETYLHISTAMINE: QPCTL (biochemical pActivity 5.24); QPCT (biochemical pActivity 5.77); FBA (biochemical pActivity 4.55)
IsoQC-IN-1: QPCTL (biochemical pActivity 7.14); QPCT (biochemical pActivity 7.92)
SEN177: QPCTL (inhibitor; biochemical pActivity 6.49); QPCT (inhibitor; biochemical pActivity 7.74; cellular pActivity 7.78)
BI-43: QPCTL (inhibitor; biochemical pActivity 7.4); QPCT (inhibitor; biochemical pActivity 7.92)
QP5020: QPCTL (inhibitor; biochemical pActivity 8.19); QPCT (biochemical pActivity 8.15)
